# PMC7368985-12885 2020 7100 MOESM7 ESM.xlsx-ER HER2--Unnamed 6 ERBB2

Organism: Homo sapiens
Source: Enrichr library Rummagene kinases
Set type: gene sets mined from supplementary tables of open-access papers
Resource: https://rummagene.com/

Genes (78):
PI4K2A, MYH9, ERMN, CUL1, TMSB15A, SGCB, ERCC6, HDAC4, NPM3, UNC13D, LMX1A, PPP1R42, WNT3, SOBP, LIN7A, PAX1, LRRC8B, H2AC25, QTGAL, STAT5B, GDF10, GDE1, MAP3K10, HSD17B8, ANKRD13C,
CES3, DCTN2, SYNGAP1, CCN5, PRDM2, UVSSA, PGF, CAPN1, GFAP, CCL2, ZFHX3, TMEM222, SLC39A9, FARS2, ST6GALNAC5, C1QTNF2, ACOX2, CAP2, ZBTB39, DEF6, NAT14, DRAM1, THOC3, VPS9D1, TNKS,
SCFD2, DOCK5, FAM193A, MLLT1, ONECUT3, DYNC1LI2, CABP4, TMED3, SLC38A12, FOXE1, VAC14, SLC9A9, FAAP20, SNPH, ZNF420, RFXAP, GLO1, AAK1, NAV1, MOB3B, SLC25A33, PTPRG, SIK1, HEY2, SH3BP5L,
PIEZO1, SIK2, NPB

Study: PMC7368985
